folic acid transport
Sus scrofa, Gene Ontology annotations

The directed movement of folic acid (pteroylglutamic acid) into, out of or within a cell, or between cells, by means of some agent such as a transporter or pore. Folic acid is widely distributed as a member of the vitamin B complex and is essential for the synthesis of purine and pyrimidines.

Identifier: GO:0015884
Synonyms: folate transport; vitamin B9 transport; vitamin M transport
Parent terms: is a dicarboxylic acid transport; is a vitamin transport; is a modified amino acid transport
Child terms with annotated genes: folate transmembrane transport (3)
Aspect: biological process
Evidence codes: IEA electronic annotation

Genes annotated directly (1):
- SLC46A1 (solute carrier family 46 member 1): involved in, IEA

Further genes annotated to more specific terms (2):
LRP2 ABCC5
